Organism: Homo sapiens
Source: miEAA, miRTarBase mature

microRNAs (10):
- hsa-miR-1238-3p
- hsa-miR-130b-5p
- hsa-miR-4753-3p
- hsa-miR-514a-3p
- hsa-miR-514b-3p
- hsa-miR-548e-5p
- hsa-miR-548g-3p
- hsa-miR-6072
- hsa-miR-670-3p
- hsa-miR-6891-3p

microRNA set: ATXN3L
